GO term: glycerol-3-phosphate O-acyltransferase activity
Species: Gallus gallus
Database: Gene Ontology annotations
Description: Catalysis of the reaction: an acyl-CoA + sn-glycerol 3-phosphate = a 1-acyl-sn-glycero-3-phosphate + CoA.
Identifier: GO:0004366
Parent terms: is a acyltransferase activity, transferring groups other than amino-acyl groups
Aspect: molecular function
Evidence codes: IBA biological aspect of ancestor; IEA electronic annotation; ISS sequence or structural similarity

Genes annotated directly (4):
- GPAM (glycerol-3-phosphate acyltransferase, mitochondrial): enables, IEA; IBA
- GPAT2 (glycerol-3-phosphate acyltransferase 2, mitochondrial): enables, IBA; IEA
- GPAT3 (glycerol-3-phosphate acyltransferase 3): enables, IEA; ISS
- GPAT4 (glycerol-3-phosphate acyltransferase 4): enables, IEA
